# suramin binding

Organism: Gallus gallus
Source: Gene Ontology annotations
Aspect: molecular function
Evidence codes: IEA electronic annotation

Binding to suramin, a naphthalenesulfonic acid compound which is used in the treatment of diseases caused by trypanosomes and worms.

Genes annotated directly (1):
- RYR2 (ryanodine receptor 2): enables, IEA

Identifier: GO:0043924
Synonyms: Germanin binding
Parent terms: is a anion binding; is a organic acid binding; is a sulfur compound binding
